Organism: Mus musculus
Source: miEAA, GO Annotations indirect mature

microRNAs (4):
mmu-miR-1192, mmu-miR-324-3p, mmu-miR-495-3p, mmu-miR-7b-5p

microRNA set: jump response (GO:0007630)
